Gene list: CORL95 LUNG
Species: Homo sapiens
Database: Enrichr library Cancer Cell Line Encyclopedia
Set type: genes highly expressed in a cancer cell line relative to other lines
Resource: https://portals.broadinstitute.org/ccle/home

Genes (324):
ATP8A2, MCF2L-AS1, GUSBP1, ZIC3, SEC14L5, MIAT, LINC03040, LINC00261, RHBDL3, KCNK10, ENKUR, DTNA, PLPPR1, TTTY14, ZNF483, C11orf16, PCP4L1, PKD2L1, COL6A6, TDH, SPHKAP, OR51E1, MIR7-3HG, KIAA0087, DLK1,
TXNDC16, MTURN, CNGA4, ASCL1, DDX25, HOXB5, SCG3, TAFA1, SCGN, LRRC4C, SLC12A5, CST11, GPM6A, LOC728052, LGALS14, SEZ6, CNOT6L, NR2F1, KCNA4, RFX2, ST18, MAP6, ZNF516, SOX1, SYNPR,
TREM1, PDE6A, LOC401321, LOC158572, LRRC36, BAALC, SCN2A, LY6H, MRAP2, RIBC2, RAMP2, PTP4A3, TEX101, PYGM, SAXO1, NT5M, DACH2, GLT1D1, LOC285577, DAPL1, PCSK1N, FAM3B, LOC283588, TMEM270, CXXC4,
POMC, TMEM201, ETV2, WDTC1, ANKUB1, BAALC-AS2, DLX5, INSM1, CEACAM5, NPPA, RP9P, CHRD, SHISA8, ZFR2, ERICH3, LOC100507353, RALYL, MAOB, ZNF407, ADAM28, CLDN5, HTR3A, LOC285878, LOC100505483, ATCAY,
NGB, RAB9B, GPR12, FFAR4, CADM2, LOC388780, PPP1R3E, SDK1, DUSP8, OTULINL, LRP2BP, GAD2, CHGA, TAC1, N4BP2L1, LINGO2, FAIM2, CLXN, LRRC8B, KLHL35, VSTM2L, ZNF396, FGF14, KLK12, TSHZ2,
NPTX1, PLXDC1, MTUS2, TMEM132D, DOK6, SYT13, CELF4, ERI3, EXTL3, OR51E2, ACVR1C, SCIN, KCNA6, PDE8B, ASXL3, SLC35D3, KCNA1, TNFRSF11A, LOC100506730, FZD8, LOC389023, SDR16C5, THPO, CCDC178, GNAZ,
USP27X, KCNJ6, SPOCK3, PLCL1, NOL4, DIRAS2, NAPB, ZNF490, KCNMB2, ZNF713, TRMT9B, ANO4, ACTL6B, HABP2, FBLN7, MOV10L1, ODAD3, PCP4, MMP9, LOC100506798, GNA14, CNTNAP2, AMER2, HFM1, SORCS3,
CGA, HOXD1, LOC400657, SLC29A4, MARCHF11, PRSS3P2, LOC100507218, SH3GL2, ZMAT4, RUNDC3A, SYN2, RGS7BP, RIPPLY3, KCNQ3, GAREM1, NPM2, VMO1, HEPACAM2, SNTG2, LOC283481, KCNC1, GRP, LOC145837, SLITRK6, ARB2A,
ZNF77, CACNA1A, BPIFA1, TCEAL2, SERTM1, COL22A1, CIMIP2C, LOC285548, PCSK1, CA6, SYT4, BRINP2, LOC100652787, SLC6A16, SHC2, SLC18A1, MMP26, RASD1, ESYT3, SKAP1, RIMKLA, MEOX2, TFF3, RFX4, ENTREP1,
RBFOX1, SPMIP6, SYP, ST8SIA5, GPRASP1, NR0B2, ELF2, BPIFA2, CPEB3, ING1, LHFPL4, EPB41L4B, BRINP1, ZXDA, DPP10, TCERG1L, GADD45G, ESRRG, NRXN1, ZNF24, LOC100506851, PRR18, SACK1E, IGSF22, SGSM1,
NRTN, LOC100506046, CCKBR, SRRM4, MGC15705, CRISP2, NEXMIF, HS3ST6, PCSK2, MSRA, FAM222A, MS4A8, SMPD3, SLC7A14, GNG4, GRIN2C, PACRG, KSR2, LOC158696, ELAPOR1, DGKB, SCN3A, KCNH8, WNT11, UNC79,
LRRC10B, TPPP, CTSF, CDH22, FMO5, MCF2L, NELL1, KISS1R, PCDHB13, SV2B, RNF183, SLC35D4, WNT4, NR1D1, NSUN7, LOC100506289, HLF, LOC404266, ESPN, FLJ22184, SEC11C, ADAMTS17, TMEM176B, SPTSSA, UBE2QL1,
SOWAHA, PROM1, TMEM176A, CAMK2N2, DLX6, NKX2-2, SDK2, RALGAPA2, LOC284276, TPH1, ABLIM2, MYO3A, TMEM61, RAP2A, THRA, KL, SLC38A11, LOC643201, SERGEF, CNTNAP5, ELAVL4, VWA5A, LOC255167, ERICH5
